regulation of protein metabolic process
Homo sapiens, miEAA, miRPathDB GO Biological process mature

microRNAs (168):
hsa-miR-200b-3p, hsa-miR-125a-5p, hsa-miR-183-5p, hsa-miR-6766-5p, hsa-miR-128-3p, hsa-miR-6797-3p, hsa-miR-15a-5p, hsa-miR-3175, hsa-miR-21-5p, hsa-miR-224-5p, hsa-miR-96-5p, hsa-miR-9-3p, hsa-miR-34c-3p, hsa-miR-423-5p, hsa-miR-191-5p, hsa-miR-4472, hsa-miR-200c-3p, hsa-miR-378a-3p, hsa-miR-196b-5p, hsa-miR-24-3p, hsa-miR-25-3p, hsa-miR-4447, hsa-miR-324-3p, hsa-miR-1255b-5p, hsa-miR-1343-5p,
hsa-miR-203a-3p, hsa-miR-8089, hsa-miR-429, hsa-miR-92a-1-5p, hsa-miR-199a-5p, hsa-miR-184, hsa-miR-138-5p, hsa-miR-4720-3p, hsa-miR-222-3p, hsa-miR-30d-5p, hsa-miR-125b-5p, hsa-miR-582-5p, hsa-miR-195-5p, hsa-miR-6805-5p, hsa-miR-3616-3p, hsa-miR-155-5p, hsa-miR-148a-3p, hsa-miR-17-3p, hsa-miR-30c-5p, hsa-miR-484, hsa-miR-30a-5p, hsa-miR-590-5p, hsa-miR-6763-5p, hsa-miR-892b, hsa-miR-124-3p,
hsa-miR-488-5p, hsa-miR-200a-3p, hsa-miR-19a-3p, hsa-miR-331-3p, hsa-miR-423-3p, hsa-miR-424-5p, hsa-miR-31-5p, hsa-miR-6789-5p, hsa-miR-4700-5p, hsa-miR-205-5p, hsa-miR-27a-3p, hsa-miR-106b-5p, hsa-miR-30a-3p, hsa-miR-194-5p, hsa-miR-218-5p, hsa-miR-6073, hsa-miR-4526, hsa-miR-182-5p, hsa-miR-3150a-3p, hsa-miR-744-5p, hsa-miR-126-3p, hsa-miR-487b-3p, hsa-miR-95-5p, hsa-miR-615-3p, hsa-miR-106a-5p,
hsa-miR-4716-3p, hsa-miR-29a-3p, hsa-miR-497-5p, hsa-miR-4723-5p, hsa-miR-3660, hsa-miR-130a-3p, hsa-miR-18a-5p, hsa-miR-34c-5p, hsa-miR-214-3p, hsa-miR-204-5p, hsa-miR-1255a, hsa-miR-449a, hsa-miR-92a-2-5p, hsa-miR-646, hsa-miR-26b-5p, hsa-miR-6870-5p, hsa-miR-493-3p, hsa-miR-196a-5p, hsa-miR-185-5p, hsa-miR-181b-5p, hsa-miR-133b, hsa-miR-193b-3p, hsa-let-7a-5p, hsa-miR-495-3p, hsa-miR-494-3p,
hsa-miR-4260, hsa-miR-186-5p, hsa-miR-146a-5p, hsa-miR-107, hsa-miR-518c-3p, hsa-let-7c-5p, hsa-let-7c-3p, hsa-miR-376c-3p, hsa-miR-144-3p, hsa-miR-34a-3p, hsa-miR-92a-3p, hsa-miR-130b-3p, hsa-miR-3201, hsa-let-7b-5p, hsa-miR-5681a, hsa-miR-145-5p, hsa-miR-4495, hsa-miR-181a-5p, hsa-miR-625-5p, hsa-miR-29b-3p, hsa-miR-132-3p, hsa-miR-221-3p, hsa-miR-583, hsa-miR-93-5p, hsa-miR-34a-5p,
hsa-miR-101-3p, hsa-miR-9-5p, hsa-miR-7-5p, hsa-miR-142-3p, hsa-miR-100-5p, hsa-miR-4748, hsa-miR-199a-3p, hsa-miR-320c, hsa-miR-939-5p, hsa-miR-574-3p, hsa-miR-5572, hsa-miR-141-3p, hsa-miR-22-3p, hsa-miR-1181, hsa-miR-503-5p, hsa-miR-148b-3p, hsa-miR-16-5p, hsa-miR-140-5p, hsa-miR-6756-5p, hsa-miR-4464, hsa-miR-15b-5p, hsa-miR-1-3p, hsa-miR-6838-5p, hsa-miR-486-3p, hsa-miR-103a-3p,
hsa-miR-27b-3p, hsa-miR-1471, hsa-miR-19b-3p, hsa-miR-149-5p, hsa-miR-4791, hsa-miR-17-5p, hsa-miR-101-5p, hsa-miR-4667-5p, hsa-miR-451a, hsa-miR-152-3p, hsa-miR-4278, hsa-miR-625-3p, hsa-miR-26a-5p, hsa-miR-206, hsa-miR-7111-5p, hsa-miR-181c-5p, hsa-miR-92b-3p, hsa-miR-223-3p
